Organism: Homo sapiens
Source: Harmonizome dataset DGIdb Drug Targets 2026
Set type: drug
Association: protein-drug associations by data aggregation and curation
Measurement: association by data aggregation

Genes (7):
MAP3K14, TNK2, LRRK2, NTRK3, JAK1, AURKB, JAK3

Gene list: NIK INHIBITOR 12F
Link: https://dgidb.org/results?searchType=drug&searchTerms=NIK INHIBITOR 12F
